Gene set: GOBP_HUMORAL_IMMUNE_RESPONSE_MEDIATED_BY_CIRCULATING_IMMUNOGLOBULIN
Species: Homo sapiens
Database: MSigDB 2026.2.Hs, GO biological process
Description: humoral immune response mediated by circulating immunoglobulin
Exact source: GO:0002455

Members (30):
C1QA, C1QB, C1QC, C1R, C1S, C2, C3, C4A, C4BPA, C4BPB, C5, CD46, CD81, CR1, CR1L, CR2, FCGR2B, FCMR, FOXJ1, IGHA1, IGHA2, IGHD, IGHE, IGHG1, IGHG2,
IGHG3, IGHG4, SUSD4, TREM2, ZP3
